# SCML2 (Scm polycomb group protein like 2) (part 2 of 2)

Organism: Homo sapiens
Source: TFLink, small- and large-scale evidence

Targets, continued:
LMTK1, TXNDC5, MNMIP1, KBTBD4, ATP2B3, CITED2, STT3B, MTHFS, DNAAF9, OLIG3, MDH2, SSBP2, RSRP1, CPLX1, CALCR, SEC14L6, HOXD1, ATXN2, LEPR, LUZP6, FTSJ1, OTOP2, TMEM121B, TBR1, MICOS13,
WDR31, EGLN2, NDST1, NDST2, FGFR4, ANXA11, SHPK, ANKRD40, DHRS3, EWSR1, IGHD3-10, RAB24, SCML2, PKM, PPT2, EEF1D, NPB, HNRNPC, MDGA1, MAPRE2, SERINC4, TEKT1, LRRC37A3, HINT2, ASCC1,
GABBR2, ZNF449, MMS19, MIIP, PPP1R14B, FANCI, IQANK1, CRIPAK, EFEMP1, ATAD3A, NPTN, CEBPA, PPP1R26, CHML, NCKAP5L, FIGNL1, PTCH2, RPTOR, FBXL12, DNAAF1, TIRAP, C10orf53, HEBP2, CENPM, SLC35D3,
KRI1, FLCN, LYRM2, BROX, NANS, ACTN4, COMMD5, CELF3, FAM228B, RNPEPL1, GPR137, COL19A1, GRM6, INO80E, RPS3, SRRM2, PVR, ERLIN1, GSTP1, NDUFAF3, CSNK2A1, IARS1, ZBED6, RAI14, MRPL36,
ERI2, YAE1, DUT, PNPLA7, CALM3, INAFM1, NOC2L, CTSO, TMEM234, MAN1C1, CLN8, MRPL47, SHISA2, BAG6, TTC3, HDAC7, IBA57, TRIM11, ATP6V0C, DCTN4, KCNIP3, SOBP, CHEK1, PCSK4, SPPL2B,
ATL1, CDKN2AIP, ITGB4, PDCD6IP, NKRF, CERKL, CCT7, SRRT, ATP5IF1, RPS25, HDGF, HSPD1, PTCD3, COMMD8, NFIC, VCF2, AK9, JAKMIP3, PIK3CB, NMT1, HOXA9, PRRC2C, RYR3, SLC35G1, TMEM74B,
GINS4, MIF4GD, WDR37, ATP6V1A, ZSWIM8, HNRNPDL, MATCAP2, NPHS1, TIMP3, MYL11, BMI1, WDPCP, PLXDC2, C17orf58, STMN1, PSMD5, SMIM10, FOXJ1, SLC30A3, PPP2R2D, ATP11A, CERS1, SMPD2, MYL12A, HEXIM1,
RNF207, PCSK5, WNT7B, CAMSAP2, H2AC11, MTF2, SHBG, MNT, KAT6B, PITPNC1, CNNM2, DYNLT3, FERMT1, AK4, BOLA3, MOSPD2, TTC38, TK2, KIF5B, PDE8A, DDIT3, THAP3, THBS2, PIWIL1, KIF27,
MDC1, NDUFA7, APPBP2, DOCK8, TAP2, CHMP2B, NR2E1, GAL3ST1, NAE1, RBP2, DUS2, ADD2, ASNS, ZFYVE28, FBXL2, HMCN1, SH3GLB1, CYP4F3, TRAPPC8, SLC25A23, ADPRS, SSH2, PPP1R15B, HS6ST2, RAB40B,
TMEM63A, CDC42SE1, MIGA1, CFL1, ZFAND4, SMARCA4, KARS1, CCNP, TSPAN4, CAPS2, AVPR1A, PRRC2A, IL5RA, BAG5, IP6K2, BMS1, TAC1, NAP1L1, COXFA4L3, GJC1, EIF4E1B, MVP, CRACDL, ACAD11, HOXD11,
TMEM230, ELAVL4, PEX5, MXD1, NKD2, DDX3X, QTGAL, CTSC, PROX1, SAAL1, SPOUT1, WAC, SMC4, CPT1B, PHLPP2, USP24, ATPAF2, PIK3R1, MAGIX, CDK5R1, ADNP, MTM1, RSF1, BHLHE40, GLT1D1,
THOC5, CTPS1, BLOC1S5, SPIN3, PABPC5, SEMA7A, CYREN, CFAP184, GTF2IRD1, TCAP, CLPTM1L, GTF2B, SEM1, SRRD, SNCB, COG1, ZNF398, ATP5F1E, MKKS, F3, LRRC41, FNDC10, SLC4A8, RAB30, KDM3A,
PARPBP, ZNF783, SLC22A7, NUCB1, ZCCHC4, HNRNPA0, FOSL2, ZNF75A, LIMD2, CINP, GTF3C5, SPR, C3orf80, TIMM44, SZRD1, PEPD, DEPTOR, FBXL8, ARMCX6, PARP12, LRRD1, THAP4, CDC42BPA, PLPPR3, BRPF1,
DNAH7, WDR5, MAP1B, MSH5, USP12, TMEM215, GPSM2, PLPP1, IPO5, CCNH, RBM45, ULK2, OS9, ZNF143, LAMTOR2, CDIP1, SH3PXD2A, GLA, CXorf65, SLMAP, CHMP5, HUWE1, MRPL15, MAP4K5, OBSL1,
NFX1, RTTN, BLOC1S5-TXNDC5, CDC25C, PDAP1, SKIC2, SEPTIN11, NRARP, OAZ1, CTTNBP2, MYL7, DEF8, HTRA2, CMBL, CDK12, ISCA2, CDKN2C, SLC35B2, PABPN1, C22orf46P, RTN4, CAPNS1, NDUFB10, NUP107, ZNF653,
SGCE, USF1, GPSM3, CHCT1, PHKG2, PRMT8, IFFO2, TMCO6, CTNNB1, SNTG2, CCT5, IDE, DMAP1, ARFGAP1, CCND2, MRPS22, PLXNB2, IFT25, CDT1, CMC1, EMP3, ATF3, RAB13, HOXB3, MINAR1,
FANCB, SKOR2, DCAF8, KLF11, P3H1, PDCD6, OIP5, DENND4B, TAF15, AKAP19, PRPS2, COX8A, LGI4, TMEM254, NLGN1, WRAP53, RPS6KA5, TXNDC15, GSE1, LAMB1, KRT18, DAZAP2, LSM5, CDCA4, KMT2D,
RPL28, RPL26L1, KRTCAP3, PDK2, FOS, CNNM3, NDUFS7, ITGA2, VASH2, KANK2, SPRED3, FAM222B, KCNE1, GRIN2A, CBX8, KNTC1, SRD5A2, ARHGEF10L, ZBTB44, ANO8, RABL6, PWWP2B, PNPO, PLCD1, CERT1,
NUP188, SNAP47, CSDE1, CUL4B, SRRM1, CEP15, GALNT4, TLE1, NECAP2, EPB41L4B, MINPP1, NOTCH3, FMNL3, CKLF-CMTM1, CLCN7, PLEKHF2, CPN2, NOTCH1, MTX2, IWS1, DDX17, MCEE, CDYL, RND3, TRAF7,
PIP4P1, LINGO1, MED26, ATP5MG, PLXNB1, FHIP2B, UBE2A, MAPKAPK5, ATAD2B, YY1AP1, SLC35D4, PITX3, EDC4, MAP3K20, ATAT1, EMID1, FGF9, LPAR1, C2orf92, RAB8B, GRID2, ZNF711, MTSS1, RFK, THSD4,
LOC101059915, DIP2C, AGPAT3, MCRIP2, NADSYN1, SPEF1, ANKRD16, RAD17, P2RX4, ANLN, TMC8, CATSPERE, TRIM37, MARCHF4, STOX2, LAMP1, AFAP1L2, ARL6IP6, WHR1, DYNC2I2, SGMS1, TYMP, PDIA4, CSTF3, CERCAM,
PDE4C, WDR48, AKAP10, SLC25A42, TAMM41, MECR, AKAP9, SUMO3, ANKMY1, PRDX2, PLPPR5, RPL37, NMT2, KLHL32, DPYSL2, RCOR2, NOC4L, ABLIM2, AMER1, ATP9B, SSH3, MESD, FANCD2, HSPG2, SLC1A4,
KANSL1, TRMT2A, BRCC3, DCPS, NR4A2, TOR1AIP2, MLST8, TSSK3, IL15RA, GFI1, ATP1A3, COMMD2, ANKFY1, COL15A1, TOMM20, MGRN1, IQCH, SIRAL1, CTBP2, GOLGA6L2, HSPA1B, ING1, PGBD5, SRSF5, VRK2,
LTBP4, EN2, ACSF2, MAPRE3, SKP1, DDX56, SOX21, METRNL, CYFIP2, DLX5, SREBF1, SETMAR, IDUA, ADCK2, ELFN2, GRP, PRP4K, TLE6, NTN3, PANK4, CXCL16, TNFRSF14, PANK1, NGRN, C2CD2,
NGFR, GYPC, KCNH1, RPL39L, TBC1D14, CDK18, FOXN3, DPF3, ANKRD63, N4BP2L1, TEDC2, VSTM2B, RBAK, CRTAC1, POLL, NME1, SP7, LMTK3, KHNYN, PHYHIPL, SDF4, NME4, WNT10A, RAD52, VAMP4,
CCDC3, MRPL24, NABP2, AP2S1, ZER1, FOXD3, HPS4, PLEKHA6, MASP2, PDZK1, CAPN2, STK17B, RAB26, HTR1B, SMAP1, MROH7, PILRB, ANKLE2, NCAPG2, PTHLH, MPDU1, TIMM13, ARPC4-TTLL3, RPL27A, TMED10,
RFNG, ARRDC2, C9orf50, ISOC2, ERGIC3, INCA1, LOXL1, KEAP1, IDI1, SNRPA1, ARAF, TRMT61B, MYO19, PNLDC1, PIEZO2, BIN1, TTC7A, RBM4, ABCB6, DUSP13B, EIF5, IGSF9, GORASP2, OSBPL5, SLC49A4,
CATSPERD, POLN, TSPAN3, RPS6KB2, IGFBP4, ZNF410, SLC47A1, CHRM1, REEP4, TGS1, LCP1, FAM24B, PET117, SLC27A3, NEDD4, WDR38, SYDE2, VEGFB, SAMD14, ZNF432, CMPK2, RCOR1, TREX2, CCDC154, TBK1,
DPYSL4, PDCD11, ELK1, METTL16, ZFYVE26, ALG5, GEMIN7, HECTD2, PPP1R18, OVCA2, TTYH1, MATR3, EIF3F, EBF4, TACR1, ATP5MJ, CFAP54, TMC6, LYPD5, PPP2R5E, TRIO, CLTA, GANAB, TM4SF5, ELP5,
SLC25A51, B4GALT7, MTX1, ZNF507, TMEM248, ACVR1C, STK40, VPS8, LPCAT1, TCF25, PTPN3, SPATA1, UFD1, FKBP10, MKRN1, SCN9A, NR2F2, STAB2, ACADL, MYO1D, ZNF3, MCOLN1, RBM17, TTC28, MAPK8IP2,
UNC80, DALRD3, SPNS2, SLC4A1, NUDT19, FKBP15, EPN1, OLIG1, NAXD, CCDC18, GRK6, NDUFB5, ARPC3, DAB2IP, PFAS, LRRC32, MPHOSPH10, LRCH3, BOLL, ZNF77, RABGGTA, NFASC, YDJC, TBX20, STK11,
DHRS2, NPRL3, TRIM9, AP3D1, FBXW4, FUT4, PTPRF, ZNF527, VPS33A, TNS3, DISP3, TXNL4B, MSLNL, WAS, TMEM250, ATRNL1, METTL23, CDK17, CHRNA3, KBTBD8, IMP4, LRSAM1, VPS37B, ZC3H6, FBRSL1,
RERE, FRY, HOXC4, PARP14, MIGA2, SLC36A4, TCF7L1, BRPF3, PPP1CB, MRPL18, ZFP30, GRHL3, ACVR2A, ZFHX2, E2F3, ALG6, GPATCH3, DEK, GNB3, SENP6, SEMA6C, COMMD3-BMI1, PPA1, DCAF6, IGHMBP2,
UBE2D4, DLGAP4, PLEKHF1, RPS2, SNRNP200, CC2D1B, HMG20B, KCTD5, DHCR7, VPS53, MAX, PFN4, DGAT2, YPEL3, LTBP3, PHF5A, LZTS2, ASB2, ATP6V0E1, MTCP1, GPRIN2, ALDOC, PPFIA4, RNF34, RAD23A,
SPON2, MAP1S, MAP2K2, GFRA1, FAM50A, GTF3C3, GFM2, ZYX, ATP2A2, TJP3, FAF1, NOL3, CFAP221, INPP5K, TMEM200B, ARL6IP4, SLC48A1, FOXF1, NOX5, CD81, SPRTN, TMEM38A, MCFD2, WASHC4, GSDMA,
GRIN1, ARMC5, RIIAD1, MCTP2, TMEM42, SLC35F5, PEX5L, MAGI3, MRPL51, VCL, PRICKLE1, ANAPC7, GMPR2, C1QL1, GPRC5B, SMIM26, CRADD, ZNF292, DRAP1, LGALS8, SDHB, SAE1, MRPS35, COMMD10, PPP1R3D,
POLD4, FASTKD4, PEG10, NUF2, BCL9, GSKIP, CFAP90, EDN2, HMGA1, GRIA2, WBP1, WARS1, ZNF70, HACE1, RAB1A, NR1H3, ZNF26, ISG20, GDF1, NTF3, C9orf78, NR5A1, AEBP1, ARMCX3, ADAMTS14,
P3H4, ZNF276, ABCB9, MAML3, PQBP1, TMEM132E, APP, KLK6, SCAF8, NHSL2, SNRNP70, TNRC6C, ZC4H2, OSBPL11, MISP, CENPW, NUP98, ARL16, TRDMT1, FES, ZBTB9, PC, IMPDH2, WDR18, TMEM14A,
TBC1D4, CROCC, TRIM67, FIGN, DDX19B, KIAA0930, CDK5RAP2, MTMR2, RGL2, IFI30, TPK1, EXOSC5, DHX30, H2AC20, NPL, VPS26C, CLIP3, APC2, IKBIP, KIF11, CARD8, FAM120A2P, FASTKD3, LHCGR, DIABLO,
ACTR1B, TEX29, RGS22, CDNF, MXI1, FAM78B, KIAA0232, GALNT10, SPOCD1, DIS3L, DIP2B, CFAP206, MTDH, CDON, STUB1, TOP3A, PGS1, MKNK2, OGT, ERBB3, DNAJC6, STARD3, TOX4, INSYN2A, CHRNA5,
ZFAND5, RYR2, ZRANB3, ATF4, MKS1, NECAB3, SLC25A13, UQCC2, SIGLEC7, UBA52, EFHC1, ZNF521, COMMD1, DCAF13, ZDHHC8, GADD45G, STEAP2, MSL3, DUSP10, TSPAN2, PIGL, ZFTRAF1, AARS2, KIZ, FGFR2,
FYB2, COQ9, EXOSC10, B3GALT4, CLASP1, BDNF, SPDEF, UNC5B, SMC6, HDAC10, ATP6V0D1, TICAM2, FAM133B, HDAC11, MEAK7, RGS12, ATP2A1, ASH1L, RUNDC3B, TXNRD2, CNR1, RAD1, ARHGAP9, ZBED8L, ATP6V1B1,
LY6E, DDAH2, KIAA1614, EFHB, ZDHHC2, EVI5L, TMEM63C, COX20, ABHD12, RBM5, PER1, MRC2, MAP3K10, TNFRSF13B, CTSZ, SLC16A13, ZNF461, BICD2, INA, MAP3K8, EMD, RPL3L, RPS6KA4, TYW5, DCTN1,
PRKACB, EIF2D, RRM1, KIDINS220, DNAJC25-GNG10, NAGS, MEST, PSMB5, KLHL21, SUN2, FAM193B, TMEM18, ISM2, ZFAND2A, TERF2IP, FGF8, RAPGEF1, AP2M1, TTC39C, TULP3, CELF1, SLC19A1, SCGB3A1, ELAC2, MFSD2B,
EVL, CNTD1, TMEM59L, ADRM1, PDGFD, TPMT, SLC44A2, DUSP26, NUP214, ACAA2, ANAPC16, CIAO2A, ARC, PTGES2, TVP23B, PDLIM7, JAK3, ZNHIT3, IFNAR2, ABCA2, FMNL1, FAM217B, UBA5, RBM6, RPL12,
VPS13A, IGSF11, KRAS, SLC35E2A, ACYP2, STX1B, PCDH8, WASL, PRRT1, ARL2, POLR1F, CYBA, GET1, ADAM22, KAT14, TMEM255B, MACIR, UBE2K, BEX2, BRI3, CDK5, ITGB2, DSE, CIDEB, GAS2,
LRRC1, PRMT5, ULK1, GLB1L, VWA2, ZNF354C, EXOC8, THAP8, CEP43, NUDCD3, AARS1, FFAR4, GKAP1, ERC1, AKAP5, ASB13, MEMO1, KSR2, TMX3, SLC61A1, DNAJC7, OTUD1, SEZ6, MRPS27, CITED1,
ENO3, AHNAK, NDUFAF5, ZNF837, PTDSS1, ARNT2, UQCRC1, ARHGEF11, GMIP, VPS11, LRRC56, MNX1, RAB21, PAM, WBP2, DENND1C, TAGLN3, PSMD14, DOCK11, HSF2BP, SCARF1, SLC38A7, KHDC1, HMGB1, CFAP298,
BICDL1, PLXNA2, KLF14, ESYT1, CTDNEP1, FAM53C, MAGI2, MTO1, PEX6, CEP95, TMEM200A, CIRBP, EEPD1, DDX55, LCA5L, SPPL3, ZNF232, MTHFR, ROBO3, CCT8, PFKFB3, STX16-NPEPL1, CCDC85A, OBSCN-AS1, TRAPPC2,
PTBP2, HSD11B1L, KCNQ2, RNF130, TAF10, ZWINT, HIVEP1, GPR119, CCNQ, AGBL4, STAB1, SYNJ2, DPEP1, QKI, CCT3, SMAD6, UNC13D, FBXO34, TMEM210, OAT, PYCR1, TPI1, HPS3, MRPS34, MICU1,
PHLDB3, SPACA5, NOL11, FAM120C, SLC25A21, STOML1, ZNF800, BCAT2, SACK1A, CCDC106, ADSL, PHF19, RBKS, C1orf50, FAAP24, CREG2, MSH6, RPL24, NEU4, FAM187A, ACOT9, PRELID3A, SUCLG1, METTL21A, YWHAZ,
FIBCD1, SLC26A6, CCDC183, PSTK, DHX32, HOMEZ, TRAPPC4, MRRF, CSNK1D, BFSP2, RNF44, GUSB, ZMYM5, LRRC7, ZMYND19, ANKAR, DUSP28, MPP3, TCTA, KCNC4, TAF9B, VSIG8, MARK4, RPL11, FAM228A,
ZBED5, PIP5K1A, WDR83OS, FAM20C, ANTXRL, TIMP1, CYBRD1, TBC1D17, FBXO22, FOSB, ZCWPW1, TYMS, SKAP2, C1orf198, CDC42EP3, RBM18, SNRNP25, MAP7D1, ANKRD13A, PIN1, MMRN2, FUBP3, CCNY, RAD51D, CNBP,
ADGRV1, WIZ, SYT6, GARRE1, ULBP1, SORL1, TMEM51, ZNF622, ARFIP2, KDM5C, UBA2, ORC6, SH3BP1, ADARB2, KCNT1, CCDC47, CAPZA2, FBXO28, HDAC3, INPP5D, TFAP2A, ANKRD17, CCDC8, HINFP, SEMA3D,
ADAP1, NUDT14, LRP3, C6orf47, RPL5, SLC47A2, CCDC170, LRP6, CTU2, PSMA7, TRIM4, SLC17A9, TIAM2, FNBP1L, KMT5A, PRSS50, NSUN6, FGF13, NRCAM, EFNA5, SAFB2, ZNF207, GNA11, CDK20, SLC35A4,
RBM15B, HSDL1, PNCK, OMA1, TAGLN2, PTP4A2, DCAF15, UBE2R2, ABTB1, SPRED1, TUT1, KCNK13, KLRG1, HAP1, OSBP2, HEATR6, MED14, DIXDC1, ABHD14B, GABBR1, CSTF2T, NKAIN2, PNPLA2, HMGB2, NARS2,
SMARCC2, SEC24D, DARS2, PSMB6, ATG3, SLC6A9, TNK1, FAM171B, TMEM45A, ALDH3A2, NAA35, INF2, GPR137C, KCND1, MRPS15, SGO1, C21orf91, WDR97, LAS1L, PIK3R2, ADPGK, DEUP1, OXNAD1, PDS5B, CTSB,
DOK1, BNIP3L, WDR91, NPW, CADPS2, RPL37A, GPR83, LBHD1, ARHGEF2, FAAP100, IL23A, ARB2A, PSTPIP2, NRG2, EIF3K, PSMB3, SLC25A22, IER2, PRRC2B, SETD9, CTNS, PLPP5, CFAP57, GJC2, VWA7,
LIN54, PROSER2, CCZ1B, CHST15, SERPINE2, AIFM1, NIFK, KAZALD1, WNT5B, TRMT13, PIPOX, DEDD, ADK, PLEKHN1, RCAN1, DPYSL5, DHX35, USE1, CCNE1, ANXA6, TXNRD1, HDAC6, CDK9, RPL36, MACF1,
LGALS3BP, POC1B, HOMER2, FBXO36, HEXA, WDR86, VSIR, PRKDC, CACNA1G, SPMIP1, OLA1, LIPE, GHDC, SLC5A3, SLC60A2, TXNDC17, CAMTA2, MRPL44, NCAM1, CRTAP, NAPA, ICE1, H2AC6, MRPL11, MN1,
RALA, CMTM7, CROCC2, MORC4, HSPBAP1, AGBL2, H4C1, SMIM36, SLC35E4, PDE1B, SSPN, ZAR1L, AQP6, OGFOD3, MED30, IKZF5, TTBK1, BORCS8, JAG1, RSL24D1, CCDC78, GGA3, PTPRN, COMMD3, GPRASP3,
UAP1L1, PPP1R3E, CUTA, MIEF2, MED23, RBMS3, PVALEF, NF1, SLC1A5, FNDC3B, CSMD2, TBP, COQ10A, NID1, KLHL17, CORO7, SMG7, SHISA4, CNTNAP2, PIGR, DHX37, EEF1AKMT4-ECE2, PIDD1, HNRNPA1, NAIF1,
RPLP1, EIPR1, PIEZO1, TACO1, YWHAG, FPGS, TMEM217, CMC2, LRRC57, TNNC2, JUP, PGPEP1L, DOCK5, SMIM10L1, TCERG1, ACAD9, AP3M1, TBC1D8, BTG1, AK6, GPS2, SLC66A1, LAMTOR4, MPLKIP, PAPOLA,
SEC11C, TRIP6, SEPSECS, CNRIP1, GP1BB, CAPN7, BEND6, FAR1, RSPRY1, TLE7, RAP2C, YWHAE, SYNDIG1L, PPAN, PLA2G5, EIF4ENIF1, ADRA1D, ST6GALNAC2, ADGRG2, KANSL3, ACHE, ZNF846, SARM1, DLX1, GRHPR,
PRDM8, SPTSSB, CCDC14, CDC37, RPUSD1, ERFE, LRP10, RGS20, AKR1A1, EEF1A1, YPEL5, CNOT6, SHCBP1L, ZC3H4, SHANK3, SLC15A4, USP42, ACSS2, HTR1A, HERC4, CHMP3, AP3M2, PLIN4, RIPPLY2, NFE2L3,
LIG1, KCNJ4, TRIM14, EPHA6, RBM20, ATE1, POGK, CSGALNACT2, JKAMP, CRYBG2, SOCS5, SPNS1, VPS13D, PRPSAP2, NRP1, ZNF57, GALNT11, HEATR5A, CEP170, TBXAS1, NEDD8, REEP3, CLUH, DDI2, ROMO1,
SMIM8, ABL2, ERMAP, NOP2, PSMC2, JMJD1C, CENPX, HECTD1, PHF8, C1GALT1C1, ECI1, COL20A1, APOBEC3D, DGCR8, PAEP, C14orf132, AXL, RPS27A, SET, SPAG6, ZNF75D, TONSL, RALGDS, STX11, SHLD2,
CXCL6, PSPH, ALDH1A2, DVL2, COA8, CORO7-PAM16, GNPTG, PIP4K2A, DBP, MTMR11, SEC14L1, RARA, TNFRSF21, NOAZFP, DNAJB12, ITM2B, CDC14B, THNSL1, MTCH1, FAM162B, KLC4, ST3GAL3, SOD1, NDST3, TTLL1,
EXOSC8, DDX59, SUDS3, PHGDH, LSM14A, FURIN, EBNA1BP2, TTPAL, SSNA1, ACTR6, RIPK4, DUSP22, THBD, SENP3, THAP9, VPS35L, POMT1, DMPK, DOC2B, ME3, TNNT1, THOC1, PARD3, PAFAH1B3, DPH2,
ZNF575, IFITM3, PRDX5, ZNF761, RIMS1, SIL1, RNLS, NAA50, HMGN2, LRRC23, NOP53, NRDC, PLIN5, ZNF524, VANGL2, TRIP12, OPTN, TTC13, SYT16, ESF1, NTN4, IMP3, USPL1, SGK3, CLDN15,
ZNF839, PABIR1, MUS81, NOLC1, TP53BP2, MCCC2, RBFOX3, PDZD8, ZIC5, REPIN1, IGHD3-9, ATG9B, SNRNP40, TMEM117, SLFN12L, ARHGAP8, RABGAP1L, AGK, ANKS1B, LRRC45, CREBRF, AAMDC, CANX, SFXN3, RPA1,
ZAP70, MLLT1, PISD, UQCC6, AIRE, H2BC26, H6PD, UQCRB, ARHGAP28, DYRK1B, DUSP3, SLC39A14, STAT6, FEZ1, ANAPC5, DNAJC1, ZFTA, VEPH1, CWC25, RPN2, ABL1, NXF3, CSPP1, SON, SVIL,
CD52, CHERP, ALAS1, MACROH2A1, TSEN54, SDCCAG8, MOK, RNF215, TMEM131, TXN, KCNJ6, CRMP1, GDPD2, UPRT, FIZ1, KRTCAP2, PHPT1, FBXL6, C1orf159, LRRC14, CRACD, DGCR2, MINK1, MAS1L, GALNT13,
MID2, DDX41, AARD, SAFB, ZNF775, UBIAD1, SLC4A11, MEGF6, ZNF16, BHLHE41, C17orf75, JUNB, HNRNPL, ARL8A, AKAP17A, TRIB3, RPS16, FBXO3, MAP3K2, TRNP1, ADAMTS17, AGBL5, IPO13, CCDC102B, PACSIN1,
RBM3, STAT1, TOP1MT, APOBEC3G, YIPF6, COQ5, ICAM3, AGL, SCAF4, PID1, FAM131B, AFF2, IL2RG, ADAM10, CATSPERG, CPEB3, SYNPO, NCOA7, LTC4S, USP6NL, PCK2, BATF3, EXOC7, KRT10-AS1, XPNPEP3,
LIG3, PLS1, TMEM41A, ZNF512, PAQR9, TEKTIP1, LRPAP1, MCF2L2, PLEKHA7, ZHX1-C8orf76, NIM1K, NPC1, ABHD17A, NOG, RNF157, KDM5B, SPAG9, VENTX, CIBAR2, GPX4, C19orf12, BCAN, ANPEP, TMX4, ADA,
RFX1, ADGRB2, DCAF4, MTHFD2L, DDX49, TNFRSF19, KCP, ANO3, ABCC3, ZNF76, LRRN2, GMEB2, SHH, PHB2, SLC10A7, BTNL9, GOLGA3, TBC1D7, SYS1, TCTN1, YTHDF1, CENPV, DENND10, GLRB, NTRK3,
ARL4C, PSMD7, SLC25A37, EDF1, LPAR5, DYRK4, TIGD2, RPL13A, ARL2-SNX15, TCN2, CCT6B, DHX38, TMEM201, TEPSIN, NDOR1, CCDC157, SERP1, CPNE2, GTF3A, MAPK1IP1L, FAM13C, SLC25A43, PLD5, TRAK2, POLR2G,
TMEM54, TNFRSF13C, FAM131A, C8orf44, CYB561, CTNNA1, PIP4P2, ANKHD1-EIF4EBP3, KCNH3, MSI1, ADCK1, DCAKD, SLC2A11, VPS51, TTC27, SF1, INKA2, PTRH1, HYAL3, BOP1, CACNA1I, MIP, FSTL3, SCAMP1, PCGF6,
TMED2, RPL31, RHOBTB1, TARDBP, ADGRE2, DUS4L, FEN1, TTI2, TUFT1, TTLL4, TUBA1B, LRP11, UBE2W, PRPF19, ZNF484, L3MBTL3, ACTL6B, HNRNPF, EEF1G, CMIP, RELB, HAX1, TADA3, GGA1, NASP,
DMXL1, HECW1, NAMPT, ZNF687, AMOTL2, PRICKLE3, HMGA2, SFXN5, NXF1, P4HA1, CAMK4, TM6SF2, BACE2, DNAJC8, TNFRSF6B, MAPK12, TANC1, SPTB, DPH7, SLC33A1, NADK, PCDHA13, ADGRA2, DNASE1L2, ARPIN-AP3S2,
SF3B5, TMEM259, B4GALT3, EHMT2, H1-3, TTC31, FOXO1, NELFA, APAF1, TWF2, ELOVL4, DYRK3, ZBTB32, PSMD13, RASGRP3, WAPL, SAMD8, FCHO2, BCL7B, TMEM60, AMD1, LNPEP, PIP4K2B, ATXN1L, FHOD1,
CALHM2, ZNF688, HOXA4, ZNF302, OSBPL1A, LRP12, WDR4, TGFBR3, FKBP8, YBX2, SPTLC2, PPP4R3A, CD68, WNT2B, POLR3C, NEDD8-MDP1, SLC9A2, EIF3A, CCDC127, ZNF408, VWA5B1, MARVELD1, MAMLD1, EBF3, CIZ1,
MSRB2, TTLL5, ADD1, NRN1L, TXLNG, CCDC180, XYLB, SLC22A5, DKC1, PDXK, MSRB3, POT1, ZNF518B, ZACN, ALG13, TIMM8A, TRIOBP, MYH9, EMX1, ENTPD2, IRF2BP2, BICD1, ATP6V0B, RAB9A, ACKR5,
OSM, GNAQ, ITGB5, PFDN4, PKP2, WDR6, NDUFA6, STRAP, ZBTB11, LMNB2, ACE, TNFRSF25, ZNF830, HERC2, NOXA1, SMAD1, TNKS2, AGPS, NDUFAB1, CFAP97, RFC2, TUBB, FDX2, HECW2, PCSK1N,
HIGD2A, RALY, GRM3, TMEM114, ARRB2, SIPA1, ALKBH5, ARHGEF40, PCNA, AKAP12, PIGV, GYG1, CLDN7, SECTM1, TLE3, PRPF39, MARCHF10, ANO7, C7orf57, PDLIM3, CHCHD1, CCND3, ZFC3H1, GPR157, MYO9A,
SH2D5, SLTM, USP39, RHOBTB3, SMURF1, EGR2, SLC6A8, ATP5F1EP2, GUCY1B1, ATP6AP2, TENT5A, ZCCHC14, ADCY4, CENPH, PUM2, RICTOR, KCNH2, RPUSD4, UBL3, CCDC51, MYH10, NKX1-1, ACBD3, TFPI2, KTN1,
SF3A2, IRAK2, SCAPER, NUP35, RBP5, POLR3D, PPP1R14A, PWWP3A, IRF3, IGFBP3, CARTPT, DDX54, FCGRT, ZNF181, DSG2, USP25, RAC2, MFAP2, H1-10, PPIF, CNOT11, LONRF3, FAM174C, HERC3, ATP7B,
LAMTOR5, ARPC2, RABGEF1, SMAD3, AQP3, SSR1, NAGPA, COBL, RPL21, PGK1, PCDHAC2, SLC22A23, POLR2E, CIMIP2C, GNAS, PSTPIP1, MCF2, ARHGEF3, BAZ1B, RUVBL1, NHLRC1, TIGD6, DCTN2, SLC5A5, EIF3M,
LSP1, ARHGEF12, TIGAR, MCC, TMEM86B, A1BG, PRXL2A, PFN2, UBA1, TRIM39, TOP3B, PHF12, SNF8, KIFC2, CTPS2, SNX3, PDE7B, ANKZF1, INTS11, SIRT2, NFIA, HMBS, GATAD1, RPL6, NRBF2,
AURKB, ZKSCAN7, H2BC4, SLC35F4, HK3, CARS2, MICALL1, RASEF, NR2C2, CORO1A, UNKL, TMEM91, TEX28, TMEM120A, TEX36, LYNX1, LAMC3, TLL1, PADI1, KIR3DX1, KIAA0753, CACNA1E, CALML4, SKA3, SUV39H2,
RPL23A, BANP, MAN1A2, ZNRD2, CALR, HK1, KAT8, WNT4, TBC1D1, CNTROB, PPRC1, ARMC2, GRB7, NDRG1, RNF126, SNAP91, CGN, MEGF9, ACACB, CDIN1, BMPER, MYCBP2, PPM1G, PTCD1, POLDIP3,
LSR, MLF2, G3BP1, H2BC12, CENPL, RLIG1, DDX51, PSMD9, BTBD7, EIF4EBP2, FRMD4A, KRT5, MRNIP, SCNN1D, AAAS, CHL1, TRIM27, CENPS-CORT, PYGB, TCF3, NDUFC1, ZMIZ1, NDUFB11, VPS50, ENC1,
SLC2A9, ACO2, PLEKHG2, ZNF425, GPS1, KIF1A, DEPP1, SASH3, SEC16A, ARG2, RPL13, KCNK1, PLAT, CRTC3, ARMH4, DEAF1, ZNF446, KCNK12, ISG15, REPS1, UQCRC2, AKIRIN1, TRAF2, S100A2, PRDM12,
ILF3, PIM3, XPOT, CCNB2, GNA13, PXMP2, BZW2, RNF40, PHYHD1, LYSET, ACIN1, GRM4, TRAPPC2L, MATN1, FNIP1, ARHGAP6, LDLRAD4, USP31, AK7, ZNF304, HSBP1, PML, HAPSTR1, NSUN2, EPB41L4A,
ZNF141, C15orf61, TRBJ2-7, SLC12A7, H2BC21, NUCKS1, SLC22A17, DLG1, POLD1, PPP2CB, UGCG, NUSAP1, SOCS2, MRPL2, BEX3, ASXL3, MEF2D, EML2, SLC5A6, ERF, NANOS1, PHF6, ACSF3, C3, DNAAF19,
IL12B, GVQW1, SIM2, COQ8B, LEPROT, SS18L1, FAM174B, LONP1, NR1H2, IGF2, RASGRF2, ATP2B1, DPAGT1, LENEP, EVPL, POU2F2, ARPC5L, PDGFA, HEXD, DNAJB5, ATRAID, ADCY1, PTOV1, HLCS, GUK1,
MDH1, ADRA1A, PRKCSH, FBL, CKB, DXO, HSPB1, BBC3, DRG2, ASAP2, TUBB4B, ABCF1, GPN2, FAM120A, SLC25A3, NLE1, RPS8, RNF187, RAB32, PIK3CD, BEX5, CLIC3, CCDC125, C21orf58, RUSC2,
SH3D19, SRGAP1, BAMBI, ABR, ZNF540, RAPGEF3, HMCN2, ANKRD6, P2RX5, CPNE1, TUB, PRMT3, RPRD1A, C17orf100, TBC1D20, TMEM25, RABEP1, MANSC1, DONSON, HRH1, TBC1D10A, CAPZA1, ADIPOR2, SIRT7, ARID3A,
GMPPA, CNBD2, RNF39, PRPF3, PLPP4, DLG3, RTN3, INAFM2, CBR1, ARHGEF6, BUD31, KCNK5, MRPS24, TP53, BEX4, BCOR, EIF3H, INSM2, TMPRSS3, GNS, SYP, RENBP, MAN2A2, ZNF414, UXT,
PXK, PHC3, ARHGEF28, ORAI3, KLHL22, DNAJA2, ACAN, CRBN, MMP11, EXOC2, KLF7, MATK, PTGER3, PPIL2, ZNHIT1, ENO2, GLIS1, AGFG1, KLLN, ZSWIM6, TNK2, LPGAT1, BTF3, HOXB6, PDE3B,
SMC3, FAM110A, FDFT1, TMEM161A, CLGN, FBXO24, AKT2, KLF10, VASP, TPD52L2, NSMCE2, CDK16, PSMB4, CENPP, SLC2A4RG, MIA3, KDM6B, LIFR, U2SURP, SLC37A3, RPL7A, SLC22A4, CKAP2L, MAPK8, BTG2,
RHBDF1, DNAAF11, NCOR2, PPP1R12C, HOXB9, PTPA, IST1, NTHL1, SPATA20, KCNG3, ATOX1, DENND3, SEMA4A, TTLL3, UAP1, ZNF710, PDIK1L, IP6K1, GALNT2, GRAMD1A, SEC31A, RPL17-C18orf32, DAXX, PELI1, HLA-B,
SLX9, SART3, SLC4A2, PABIR2, C17orf67, SELENOW, EEF1A2, VPS26A, BEND3, NDUFB9, KHSRP, PRSS35, MRPL55, B3GAT1, TRIM28, FOXP1, TRIM8, PFDN5, LSM1, PTCRA, PTPN23, TIGD1, RNF31, THBS4, BMP8B,
TMEM147, KMT2A, CEP152, EFNA1, AJUBA, ZNRF2, TXNDC16, RNF180, TXNDC9, RSAD2, SCARF2, FAHD2A, TMEM187, EIF4H, CELA2B, LIMS2, CDKN1C, CMSS1, TRIM47, DPP7, PASK, RPL22, TBC1D2B, BSCL2, CSTB,
MARCHF8, PSME4, AKAP13, TICAM1, JMJD6, CDK6, LRRN4CL, ZSCAN31, LRRC8B, HMG20A, PKN2, ANKMY2, RPS6KB1, UBC, RALGAPA1, IL4R, TCF12, PNPLA5, MROH8, AHCTF1, COL6A1, ZNF84, NEURL2, ADM5, DPP8,
CACNA1F, HNRNPK, NME3, PABPC1L, EARS2, QTRT1, G6PC3, TCF7L2, DYNC2I1, NSUN5, TMEM68, SMG5, DARS1, MCAM, ANKS1A, TMEM235, TNPO2, NIN, ARHGEF16, FAM117A, FBXO4, IRS4, GALT, PNPLA8, GNLY,
SLC12A2, DESI2, RPP38, ALYREF, MAP3K4, GATD1, SH3TC1, RUFY3, STAU1, PRUNE2, TSEN15, CLTC, COLGALT1, OLFM1, TMEM121, CAMKK1, ATRIP, POLR2L, CDC42BPB, CIB2, CEP350, H2AC7, ZNF706, ITPKB, SEC22A,
PCYT2, AAGAB, UBE2J2, MTHFD1L, RTN1, CEACAM7, UBE2D3, TRAPPC14, PCNX2, CIDEA, DLG5, CYP2B6, KCTD10, SUGP2, ARHGAP1, PCED1A, IRF2BPL, RELN, KLC1, CERK, RITA1, ACADS, LSM8, TMEM79, HIPK1,
GNB2, KDELR3, GNG4, C1QTNF5, CCAR1, NRN1, RASAL2, GUCD1, CSTPP1, TARS3, DNAJC4, GTF2A1, EAF1, CSRP2, CAND1, PLEC, SLC25A16, ZIC2, SAMM50, TRIM56, PCBP4, GALC, ZNF630, SMOC2, GPR161,
WIF1, MARCHF3, NANOS3, PDCD2L, IL40, NDUFB4, LINS1, MOB4, PEX3, ZFP64, SLC2A5, TRPM2, C9orf85, MORN1, CYP26A1, RPIA, PAK1, NRSN1, GNL3L, ZNF789, RNF4, SCYL1, SNX27, PRKAR2B, ZNF335,
USP16, KIAA0319L, MORN3, RPS18, TSPOAP1, LCAT, RCOR3, SFTPB, RPS13, WDFY1, TMSB10, SCUBE3, AP2B1, SLC25A12, CSNK2B, RPL23, RIBC1, RCC2, SPIN1, UBE2G2, TBL3, ANP32B, POGZ, HADH, C19orf53,
SAMD4B, HDGFL2, MBTD1, PCNT, HNRNPA2B1, SOX7, TSPAN9, ARFGEF2, LSM2, PGLS, KCNMA1, C7orf25, TBC1D30, SFT2D3, SSPOP, CRYBB1, AMPD2, TXNDC12, TMEM132A, AKAP1, MAD1L1, SLC9A1, PYM1, SRSF11, MAT2A,
LIMS1, PSMA4, PA2G4, VIM, EZR, JPT1, EIF2B5, RNF224, HMGXB3, MRPL40, TEX261, UBQLN4, VSTM2A, MAP3K12, BRMS1L, SLC68A1, PES1, ZNF277, DOHH, ACLY, PPP3R1, ERBB2, KIAA0319, TFCP2L1, SNX14,
ADAMTS7, CABIN1, GPR107, CRTC2, CSAD, DPH3, KCNH4, FADD, PKIA, ECHS1, FAM229B, ARID2, MRI1, HBM, SRI, HAGHL, B9D1, AK2, CYP1B1, SUSD4, PLB1, GABRE, RAG1, ADAM8, DNAJC11,
DUSP1, RMDN2, CH25H, H1-0, SMAD7, LUC7L3, HELZ2, TJP2, C1orf35, SRSF7, CDC34, SMIM10L2B, ATAD3C, TBX1, SACK1G, ANKRD9, CLN6, STARD8, CFAP410, CHRM3, PRR16, SLC33A2, NDFIP1, CEP162, FAM107B,
WDSUB1, LARP7, SELENOO, SMIM10L2A, RLF, TMEM185A, ZNRF3, RTL5, RNF123, ENPP5, SLC39A6, NAA10, EIF3E, STK33, TDG, SNED1, SASS6, TANGO2, ASAH1, PLCD3, SYT14, WDR53, RPS14, MMP17, DYNC1LI2,
GAA, USP49, SNAP29, MLPH, RNASEK-C17orf49, CBARP, ZNF382, C11orf68, P2RX6, PCSK1, FSIP2, GHR, MYL6, KIAA1671, HEXIM2, TSC22D3, ADGRG6, ANTKMT, FKBP5, CSK, HTR5A, MLEC, CCER1, RCN1, LRIG3,
ATP5PO, MIR9-1HG, FBXL16, NUP58, SLC22A3, SH3BGR, GLIPR1L1, H3-3A, SIRT3, COASY, ASAH2B, TRMU, FANCG, EXD2, COX4I1, DNMBP, ZCCHC18, TBC1D10B, ATP6V1G1, ATP5MC1, FMO5, COXFA4, FOXRED2, CCNG2, H2AC12,
NPAS2, SHISAL2A, KLHL42, ZZZ3, GEMIN5, KREMEN2, NPR3, URGCP-MRPS24, TUFM, EID2B, TCP1, DYNLL1, PAH, LRCH4, MAPRE1, WTIP, SYNE1, TMEM203, SIN3B, USP7, TARBP2, SH3BGRL3, SLC4A3, GGNBP2, ALG8,
ATL2, ATP2A3, PAFAH2, UBXN1, ZNF599, POLE4, MX1, MST1, DHX15, C17orf107, PRR3, CIMIP5, GCLC, CDK5RAP1, ARHGAP36, COG2, KCNK2, MED13, RAD23B, WDR88, NDUFA11, AMOT, PAPSS2, NCAN, CCT4,
C1orf21, DNAJA3, NDUFV1, BCKDHA, KANK4, PDE8B, CACNB3, BLVRB, FTH1, SRRM5, SNX2, CNN3, TUBB3, FBXL14, CUL5, DPP10, TMED5, ANKRD12, CREB1, CABP1, SPIN4, GIPC1, SMIM7, ARPC5, SLC31A2,
HS1BP3, PITPNA, CDK2AP2, TRAM1, SH3GL1, NDRG4, SPEN, MADCAM1, ZKSCAN2, TIPARP, TDRD6, FARP1, P2RY11, ZNF581, AKR7A2, HSP90B1, HNRNPU, DHRS13, MVD, USP27X, MIB2, MVK, SMG9, B3GALNT2, SLC2A1,
AVL9, DBI, FBN1, PEMT, SATB2, PUS10, FAM3C, FBXL13, TARBP1, ILDR2, FIGLA, PPP1R1B, PNN, RAB5IF, FBXO27, CPNE8, RAD51C, LRFN5, ZBTB18, RAB11FIP2, INTS6L, ZMAT3, PATL2, PDZD7, PREPL,
H2AZ2, PON2, ESRRB, GPC1, SHOC2, PIP4K2C, DNAH14, ADISSP, SH2B2, FERMT3, YTHDF2, COP1, CDH20, DNAJB2, WDR74, C1RL, ARFGEF3, LDHA, PLAGL1, HSPA1L, MYO18A, SNX7, NMNAT1, THEM6, PDE6D,
MRPL43, MIR1915HG, CHMP6, RILP, KLHL28, NAAA, ARHGEF1, FAM241B, SLC7A6OS, GRB10, SLC52A2, RBM39, ADORA2A, INPP5A, PUS7, EIF5A2, SRSF8, TRIM62, TBC1D22B, STXBP1, ABCG4, MSL2, MAK, WWP2, CLN3,
BRD3, PPP1R7, WASHC5, XIAP, TPM2, UPK3B, PGAM5, MRM1, PTP4A3, ABCG1, DCP1B, ZBTB37, C22orf15, SETD1A, ZC3H15, NXPH3, GLOD4, RANGRF, JSRP1, SH2B1, PTPRZ1, SYN1, CASP7, ZNF689, PSMD8,
DDR1, AP3S2, MFRP, PTMA, RHOC, NPC2, KCNIP2, C16orf89, ATP5F1C, SDHA, KDM6A, ETFA, BCL7A, SATB1, POLA1, ZC3H12A, TIA1, SPPL2A, TLX1, RIDA, AP2A1, KIF22, BBIP1, HLA-C, TENM3,
CBX3, NUDT10, PHKA2, POLR1G, PPP2R5A, UBR2, INTS12, COL27A1, TRAF6, XKRX, MED29, ANKRD39, FFAR3, ZBP1, NDUFS8, CRHR1, FBXW2, CARMIL2, SHC4, ETNK2, IFI27L2, KIRREL2, TUBA8, CLIP4, TMEM39B,
ISLR, SEC13, BKGD, TEX11, NDEL1, FUOM, TRIAP1, PEX13, ZNF770, ARPP21, MFF, AMY2A, RGS3, TMEM52, VAMP8, CIB3, CRYZL1, TMX2, VAMP2, CELSR3, EIF3L, CACUL1, GPR108, UBN1, DTYMK,
RAB6D, ITGB1BP1, MED9, PARP1, TAB2, KCNG1, CAD, GMFB, SPRYD4, SH3RF3, CLCN5, NEUROD4, ST8SIA1, TBX6, RAB29, DSCR4, FSCN2, TM9SF1, COL1A1, TOMM5, KDM2B, DRAM1, SEC31B, XRCC1, LHX3,
GOLPH3, PPP1R16A, ORAI2, EFNA4, ELMO1, CFAP20, AGAP3, TINF2, FIBIN, PTPRA, COX7B, UBR4, CRYBG1, SHANK1, NR2F6, ACAA1, SMYD4, RHNO1, DNAJA1, PRCP, SLC39A8, RETREG2, RBSN, SLC26A11, TRIP10,
VMA22, PLSCR3, FOXA2, ATP5ME, IGF1R, ENDOV, SLC25A5, RAVER1, MRPL38, PFN1, WNT16, RUNX1, DPY19L4, IGF2BP1, CFAP157, PNRC2, MERTK, FUT8, RFC4, TEX52, NFE2L2, ROPN1L, SRSF4, FEV, TNPO3,
SLC25A45, C1QTNF1, PARK7, FASTK, ENPP3, ACO1, SS18, MRPS18C, SLC35A3, HSF1, ZNF605, FLRT3, NSMF, TRIP13, SBNO1, BOLA1, PHF21A, PODXL2, DACT1, LHPP, USP32, LPIN2, CCDC40, RPL8, PLXNB3
